Transcription factor: ZNF233 (zinc finger protein 233)
Species: Homo sapiens
Database: ChEA3 tissue library, hematopoietic
Content: genes co-expressed with the factor in samples of this tissue

Co-expressed genes (300):
CPT2, UBE2Q2P12, TIGD4, LRRN3, RP11-64B16.2, CPEB3, AC007322.1, CHADL, RP11-23J9.6, NDUFA9P1, ZNF778, OR7E28P, PCK2, CLP1, CLPX, RP11-792A8.3, ETFBKMT, MBOAT4, CATSPERG, CTB-31N19.2, AACS, AC156455.2, MALL, GDNF, OPRD1,
ZNF568, CA5A, PTPN3, HNRNPA1P49, SSTR2, IRAK1BP1, PKD1L2, NR1I3, FBXO48, SLFN12L, LRMDA, CCDC30, RIMS2, C8orf34, OPA3, UGGT2, AC000367.1, SOX13, FGF13, ADAMTSL3, KCNG4, TDRD6, HAMP, TMPRSS7, RAD51D,
IGHVII-30-43, ZNF713, ACSM2B, EXD1, INTU, RPAP2, AP4S1, CTC-539A10.7, RP11-536C10.3, AMN1, CFAP221, FABP2, TMEM266, RPS18P9, ZNF554, BICRA, CYP4F8, PDE4C, RIC8A, GALNTL6, RP11-817O13.1, MIPOL1, CFAP251, SCRG1, CINP,
RP11-849H4.2, MYO15A, C20orf144, SAG, WTIP, RP1-228P16.7, PNLIPP1, ZNF382, APELA, NUPR1, CFAP74, ERBB2, SBSPON, KCNH6, ATP6V0D2, FRK, PINLYP, TSPAN19, SLITRK2, SLC4A8, COLEC12, SYTL2, GLB1L3, FBLIM1, STAP2,
TNFRSF19, TSPAN10, COL9A1, PTGES3L, ZNF471, GEMIN6, MRLN, RP11-286N22.8, RPLP0P2, RERG, TFPI, CDKL5, PCDHA9, NYAP2, TMEM45B, KCNJ6, AVIL, ZNF154, HEG1, TFAP4, DMWD, RP1L1, PLA2G4C, NPFFR1, ZBTB8B,
CIMIP5, HCAR1, ADGRF1, SCD5, CHST9, DSG3, TMEM192, KCNMB1, FAM228B, SLC16A4, SLC14A2, ANKS1B, CCDC90B, P4HA2, RP11-111M22.2, ADAMTS4, FAM3A, SYT5, UBE2Q2P16, MGAT4C, TNFRSF9, PLPP2, CADPS, CNDP1, GALR1,
CYP4F11, MYORG, MOBP, CFAP69, CCDC15, FAAP20, ZNF385C, GINS3, ARPIN, PIF1, CYB5R5, CHST12, TEX13C, LTO1, PDE6A, SCN3B, MTHFD2L, KCTD19, TLCD2, FBXO27, FAM9C, TTC7B, RP11-644F5.10, CACNA1A, KCNC4,
RPS6KL1, MSANTD1, PCDHB1, ALPP, LIPH, DACT3, FOXP2, RBM22P2, TMEM212, C4orf36, CTD-2542C24.2, ELMOD3, CYP3A5, LINC02693, HINFP, SBK1, TTPA, STOML1, SLC6A14, NOPCHAP1, OAZ3, CHST6, DRAXIN, BCAS4, GTPBP10,
C2orf92, TRHDE, AC025335.1, OR7D2, SYNPO2L, TMPRSS2, ZNF774, SHISA9, IZUMO2, SLC35E3, GTF2IRD1, RP11-10O17.1, DAPK2, ZNF320, ZNF813, RP11-809N15.3, KB-1980E6.2, SH2D3A, MTFMT, GPR83, GDA, KIR3DX1, ZNF793, CTRC, SPTLC3,
NME7, KIAA1328, MPP4, PPP5D1P, ELOC, SLC3A1, MARCKSL1P2, MAST3, TMEM106B, KCNB1, AKR1B15, LRRC57, NBPF15, MPV17L, CNKSR3, USHBP1, TEX9, AC016712.1, TSLIG3C, ZNF716, LRRC34P1, SLC52A1, SLC44A5, ASPA, RFTN2,
CAMK2B, GALNTL5, ZNF429, HOMER2, SIM2, ONECUT3, PNLIPRP1, WDPCP, SLC1A6, ZNF670-ZNF695, FBXO15, DNAJC16, PTPRB, NICN1, ALDH1L1, SPACA6, SPIRE2, MDS2, PROSER3, MARVELD3, ZNF702P, GPR157, KIF6, WDR72, PDP2,
GHR, RP4-612B15.2, DNAAF1, EFCAB3, TERB1, DNAL1, ZNF519, LRRC74B, RP11-252A24.2, BNIP3P28, DUOX1, LHFPL5, PSPN, AGMAT, STK3, DCBLD1, RP11-1021N1.1, PLEKHH1, AGBL4, SLC30A4, TCTN1, ECHDC2, CDH19, MAP2K1P1, MTND4P30
